Cone-shaped epiphyses of the phalanges of the hand
Homo sapiens, Human Phenotype Ontology gene annotations

A cone-shaped appearance of the epiphyses of the fingers of the hand, producing a 'ball-in-a-socket' appearance. The related entity 'angel-shaped' epiphysis refers to a pronounced cone-shaped epiphysis in combination with a pseudoepiphysis at the distal end of a phalanx.

Identifier: HP:0010230
Synonyms: Cone-shaped end part of finger bones; Cone-shaped epiphyses of hand; Cone-shaped epiphyses of the fingers; Coned epiphyses of hands; Conical phalangeal epiphyses
Parent terms: is a Abnormal epiphysis morphology of the phalanges of the hand; is a Phalangeal cone-shaped epiphyses
Child terms with annotated genes: Cone-shaped epiphyses of phalanges 2 to 5 (2); Cone-shaped epiphyses of the 2nd finger (1); Cone-shaped epiphyses of the distal phalanges of the hand (2); Cone-shaped epiphyses of the middle phalanges of the hand (2); Cone-shaped epiphyses of the proximal phalanges of the hand (3)

Genes with this phenotype in their diseases (26):
- ATR (ATR checkpoint kinase): Seckel syndrome 1 (OMIM:210600)
- BGN (biglycan): X-linked spondyloepimetaphyseal dysplasia (OMIM:300106)
- COG4 (component of oligomeric golgi complex 4): microcephalic osteodysplastic dysplasia, Saul-Wilson type (OMIM:618150, 12/12); Microcephalic osteodysplastic dysplasia, Saul-Wilson type (ORPHA:85172, very frequent)
- COL2A1 (collagen type II alpha 1 chain): spondyloperipheral dysplasia (OMIM:271700)
- DYM (dymeclin): Dyggve-Melchior-Clausen disease (OMIM:223800)
- EIF2AK3 (eukaryotic translation initiation factor 2 alpha kinase 3): Wolcott-Rallison syndrome (OMIM:226980)
- EXT1 (exostosin glycosyltransferase 1): Trichorhinophalangeal syndrome type 2 (ORPHA:502, very frequent)
- FGFR3 (fibroblast growth factor receptor 3): Muenke syndrome (OMIM:602849, 8/25)
- FLNA (filamin A): Melnick-Needles syndrome (ORPHA:2484, frequent)
- GPX4 (glutathione peroxidase 4): spondylometaphyseal dysplasia, Sedaghatian type (OMIM:250220)
- IFT140 (intraflagellar transport 140): Cranioectodermal dysplasia 5 (OMIM:621180, 1/1); retinitis pigmentosa 80 (OMIM:617781, very rare); short-rib thoracic dysplasia 9 with or without polydactyly (OMIM:266920, 1/1)
- IFT172 (intraflagellar transport 172): short-rib thoracic dysplasia 10 with or without polydactyly (OMIM:615630)
- IFT52 (intraflagellar transport 52): short-rib thoracic dysplasia 16 with or without polydactyly (OMIM:617102, 1/1)
- IHH (Indian hedgehog signaling molecule): acrocapitofemoral dysplasia (OMIM:607778)
- KIF15 (kinesin family member 15): 21q22.11q22.12 microdeletion syndrome (ORPHA:261323, occasional)
- MIA3 (MIA SH3 domain ER export factor 3): odontochondrodysplasia 2 with hearing loss and diabetes (OMIM:619269, 3/4)
- MIR140 (microRNA 140): spondyloepiphyseal dysplasia, nishimura type (OMIM:618618, 3/3)
- NEK1 (NIMA related kinase 1): Orofaciodigital syndrome type 2 (ORPHA:2751, occasional)
- NPR2 (natriuretic peptide receptor 2): acromesomelic dysplasia 1, Maroteaux type (OMIM:602875)
- PRKAR1A (protein kinase cAMP-dependent type I regulatory subunit alpha): Acrodysostosis 1 with or without hormone resistance (OMIM:101800, 5/5)
- RAD21 (RAD21 cohesin complex component): Trichorhinophalangeal syndrome type 2 (ORPHA:502, very frequent)
- RMRP (RNA component of mitochondrial RNA processing endoribonuclease): Metaphyseal Dysplasia without Hypotrichosis (OMIM:250460, 2/2)
- RUNX2 (RUNX family transcription factor 2): cleidocranial dysplasia 1 (OMIM:119600)
- SRCAP (Snf2 related CREBBP activator protein): Floating-Harbor syndrome (OMIM:136140)
- TRIP11 (thyroid hormone receptor interactor 11): Odontochondrodysplasia 1 (OMIM:184260)
- TRPS1 (transcriptional repressor GATA binding 1): Trichorhinophalangeal syndrome type 2 (ORPHA:502, very frequent)

Genes in whose patients this phenotype was looked for and not seen (1):
- TRPV4 (transient receptor potential cation channel subfamily V member 4): spondylometaphyseal dysplasia, Kozlowski type (OMIM:184252, 0/6)

Further genes annotated to more specific terms (4):
EVC, EVC2, GDF5, MRPS28
